CTD Gene-Disease Associations
Organism: Homo sapiens
Source: Harmonizome
Disease-gene interactions from manually curated literature

## Ophthalmoplegia, External, and Myopia
Genes: OPEM

## Migraine, Familial Hemiplegic, 3
Genes: SCN1A

## Febrile Convulsions, Familial, 9
Genes: FEB9

## Primary Ovarian Insufficiency
An ovarian disease where ovaries do not produce estrogen despite high levels of circulating gonadotropins in women under 40. (Human Disease Ontology, DOID_5426)
Genes: FMR1, NR5A1, CYP2C19

## THROMBOPHILIA DUE TO PROTEIN C DEFICIENCY, AUTOSOMAL RECESSIVE
Genes: PROC

## Congenital adrenal hyperplasia due to 11-Beta-hydroxylase deficiency
Congenital adrenal hyperplasia due to 11 beta-hydroxylase (CYP11B1) deficiency is a rare form of congenital adrenal hyperplasia (CAH; see this term) characterized by glucocorticoid deficiency, hyperandrogenism, hypertension and virilization in females. (Orphanet Rare Disease Ontology, Orphanet_90795)
Genes: CYP11B1

## MELANOMA, CUTANEOUS MALIGNANT, SUSCEPTIBILITY TO, 5
Genes: MC1R

## Deafness, Autosomal Recessive 9
Genes: OTOF

## MENTAL RETARDATION, AUTOSOMAL DOMINANT 20
Genes: MEF2C

## Cardiomyopathy, Dilated, 2a
Genes: TNNI3

## Growth mental deficiency syndrome of Myhre
Genes: SMAD4

## Microphthalmia, Isolated, with Coloboma 3
Genes: VSX2

## Myopathy, Congenital, Compton-North
Genes: CNTN1

## Pigmentary Disorder, Reticulate, with Systemic Manifestations
Genes: POLA1

## Epilepsy, Nocturnal Frontal Lobe, Type 1
Genes: CHRNA4

## PACHYGYRIA WITH MENTAL RETARDATION, SEIZURES, AND ARACHNOID CYSTS
Genes: WDR62

## DEAFNESS, AUTOSOMAL RECESSIVE 45
Genes: DFNB45

## SEIZURES, BENIGN FAMILIAL NEONATAL, 2
Genes: KCNQ3

## Keratoacanthoma familial
Genes: TGFBR1

## Alzheimer Disease, Familial, 3, with Spastic Paraparesis and Apraxia
Genes: PSEN1

## Graft Occlusion, Vascular
Genes: SERPINB6, PLAU, F2

## Central Nervous System Infections
Genes: LCN2

## GNATHODIAPHYSEAL DYSPLASIA
Genes: ANO5

## Achalasia Addisonianism Alacrimia syndrome
OMIM mapping confirmed by DO. [SN]. (Human Disease Ontology, DOID_0050602)
Genes: AAAS

## Ciliary Dyskinesia, Primary, 8
Genes: CILD8

## ECTODERMAL DYSPLASIA 4, HAIR/NAIL TYPE
Genes: KRT85, HOXC13

## Xeroderma Pigmentosum, Complementation Group B
Xeroderma pigmentosum complementation group B (XPB) is an extremely rare subtype of xeroderma pigmentosum (XP; see this term), a rare photodermatosis predisposing to skin cancers. (Orphanet Rare Disease Ontology, Orphanet_276252)
Genes: ERCC3

## Spinal Muscular Atrophy, Distal, X-Linked 3
Genes: ATP7A

## Wolcott-Rallison syndrome
Wolcott-Rallison syndrome (WRS) is a very rare genetic disease, characterized by permanent neonatal diabetes mellitus (PNDM) with multiple epiphyseal dysplasia and other clinical manifestations, including recurrent episodes of acute liver failure. (Orphanet Rare Disease Ontology, Orphanet_1667)
Genes: EIF2AK3

## Amaurosis congenita of Leber, type 5
Genes: LCA5

